Gene set: 3',5'-cyclic-nucleotide phosphodiesterase activity
Species: Homo sapiens
Database: Harmonizome dataset GO Molecular Function Annotations 2025
Description: Catalysis of the reaction: nucleoside 3',5'-cyclic phosphate + H2O = nucleoside 5'-phosphate. (Gene Ontology, GO_0004114)
Link: http://amigo.geneontology.org/amigo/term/GO:0004114
Set type: molecular function
Association: gene-molecular function associations from curated gene annotations
Measurement: association by literature curation

Genes (20):
PDE2A, PDE5A, PDE11A, PDE8B, PDE6B, PDE4B, PDE3A, PDE8A, PDE4D, PDE4C, PDE7B, PDE1C, PDE1B, PDE4A, PDE6A, PDE10A, PDE9A, PDE3B, PDE7A, PDE6C
